hindbrain tangential cell migration (GO:0021934)
Danio rerio, FishEnrichr library GO Biological Process GeneRIF Predicted zscore

Set type: genes predicted for the term from their co-expression with genes already linked to it

Genes (100):
pcna, wnt5b, ror2, fzd7a, akap12b, ryk, gspt1l, panx1a, gli2b, yap1, foxa3, dvl2, sall4, ybx1, grhl3, smarca4a, dtl, ephb4b, her1, fbl, cyp26a1, ncaph, ctnna1, snu13b, hcfc1a,
apela, sox19a, smarcc1a, heatr1, gpc4, rarab, ajuba, lamb1a, cdt1, snai1a, racgap1, nolc1, lft1, ddx39ab, alcamb, frem1b, id1, tbx16, mych, aspm, lama1, etv4, slc16a1b, tdgf1, prpf8,
dld, sae1, ctcf, pard6gb, isl1a, ctnnb2, wee1, hdac1, smad5, carm1, tp53, cxadr, tbxta, sox11b, utp25, pou5f3, nucleolin, akt2, fgfr1a, uhrf1, smo, chd8, ssrp1a, elavl1a, slc43a1a,
igf2bp1, has2, chd7, sec31a, metap2b, rad21a, sp5l, amotl2a, cemip2, tnpo2a, ism1, wls, rac1a, ezh2, arf1, pip5k1aa, fgf3, krt8, cad, cdc25b, ccnd1, cers2b, tor1, esco2, ttk
